Organism: Mus musculus
Source: Enrichr library MGI Mammalian Phenotype 2017
Set type: genes associated with a phenotype

Genes (73):
- Fzd5 (frizzled class receptor 5)
- Ctbp2 (C-terminal binding protein 2)
- ERVFRD-1
- Cdh1 (cadherin 1)
- Senp1 (SUMO1/sentrin specific peptidase 1)
- Rspo3 (R-spondin 3)
- Med1 (mediator complex subunit 1)
- Pkd2 (polycystin 2, transient receptor potential cation channel)
- Map2k1 (mitogen-activated protein kinase kinase 1)
- Ovol2 (ovo like zinc finger 2)
- Il10 (interleukin 10)
- Itgb8 (integrin beta 8)
- Setd2 (SET domain containing 2)
- Fosl1 (fos-like antigen 1)
- Etv2 (ets variant 2)
- Cxadr (coxsackie virus and adenovirus receptor)
- Ubr4 (ubiquitin protein ligase E3 component n-recognin 4)
- Wnk1 (WNK lysine deficient protein kinase 1)
- Elavl1 (ELAV like RNA binding protein 1)
- Cited1 (Cbp/p300-interacting transactivator with Glu/Asp-rich carboxy-terminal domain 1)
- Fbxw8 (F-box and WD-40 domain protein 8)
- Rgcc (regulator of cell cycle)
- Ncoa6 (nuclear receptor coactivator 6)
- Ern1 (endoplasmic reticulum to nucleus signalling 1)
- Rictor (RPTOR independent companion of MTOR, complex 2)
- Pnpla6 (patatin-like phospholipase domain containing 6)
- Numb (NUMB endocytic adaptor protein)
- Ccn1 (cellular communication network factor 1)
- Vhl (von Hippel-Lindau tumor suppressor)
- Ssr3 (signal sequence receptor, gamma)
- Myh9 (myosin, heavy polypeptide 9, non-muscle)
- Ubp1 (upstream binding protein 1)
- Dlk1 (delta like non-canonical Notch ligand 1)
- Tjp1 (tight junction protein 1)
- Ddx3x (DEAD box helicase 3, X-linked)
- Hus1 (HUS1 checkpoint clamp component)
- Sdc4 (syndecan 4)
- Pparg (peroxisome proliferator activated receptor gamma)
- Llgl2 (LLGL2 scribble cell polarity complex component)
- Wasf2 (WASP family, member 2)
- Lama5 (laminin, alpha 5)
- Erg (ETS transcription factor)
- Dlc1 (deleted in liver cancer 1)
- Snx13 (sorting nexin 13)
- Mapk14 (mitogen-activated protein kinase 14)
- Ascl2 (achaete-scute family bHLH transcription factor 2)
- Gcm1 (glial cells missing homolog 1)
- Itgb1 (integrin beta 1 (fibronectin receptor beta))
- Dlx3 (distal-less homeobox 3)
- Ube2l3 (ubiquitin-conjugating enzyme E2L 3)
- Pdgfb (platelet derived growth factor subunit B)
- Fbxl12 (F-box and leucine-rich repeat protein 12)
- Spint1 (serine protease inhibitor, Kunitz type 1)
- Hoxa13 (homeobox A13)
- Socs3 (suppressor of cytokine signaling 3)
- Slk (STE20-like kinase)
- Tal1 (T cell acute lymphocytic leukemia 1)
- Mapk1 (mitogen-activated protein kinase 1)
- Map3k3 (mitogen-activated protein kinase kinase kinase 3)
- Med24 (mediator complex subunit 24)
- Fzr1 (fizzy and cell division cycle 20 related 1)
- Sav1 (salvador family WW domain containing 1)
- Raf1 (Raf1 proto-oncogene, serine/threonine kinase)
- Hgf (hepatocyte growth factor)
- Braf (B-Raf proto-oncogene, serine/threonine kinase)
- Birc6 (baculoviral IAP repeat-containing 6)
- Ggnbp2 (gametogenetin binding protein 2)
- Palb2 (partner and localizer of BRCA2)
- Pdgfrb (platelet derived growth factor receptor, beta polypeptide)
- Mapk7 (mitogen-activated protein kinase 7)
- Gjb2 (gap junction protein, beta 2)
- Ss18 (SS18, subunit of BAF chromatin remodeling complex)
- Stk11 (serine/threonine kinase 11)

Gene set: MP:0008803 abnormal placental labyrinth vasculature morphology
